Organism: Homo sapiens
Source: DisGeNET, all sources
Class: Neoplastic Process

Score below 0.1, mostly text-mined (37):
- CD274 (CD274 molecule)
- HLA-DRB1 (major histocompatibility complex, class II, DR beta 1)
- TP53 (tumor protein p53)
- CCL17 (C-C motif chemokine ligand 17)
- XIAP (X-linked inhibitor of apoptosis)
- CD44 (CD44 molecule (IN blood group))
- CDKN2A (cyclin dependent kinase inhibitor 2A)
- GEM (GTP binding protein overexpressed in skeletal muscle)
- HLA-DQB1 (major histocompatibility complex, class II, DQ beta 1)
- HSPD1 (heat shock protein family D (Hsp60) member 1)
- IFNG (interferon gamma)
- IL4 (interleukin 4)
- CXCL8 (C-X-C motif chemokine ligand 8)
- IL10 (interleukin 10)
- KIR2DS1 (killer cell immunoglobulin like receptor, two Ig domains and short cytoplasmic tail 1)
- KIR3DL1 (killer cell immunoglobulin like receptor, three Ig domains and long cytoplasmic tail 1)
- KIR3DS1 (killer cell immunoglobulin like receptor, three Ig domains and short cytoplasmic tail 1)
- MKI67 (marker of proliferation Ki-67)
- MMP8 (matrix metallopeptidase 8)
- MRC1 (mannose receptor C-type 1)
- PEX1 (peroxisomal biogenesis factor 1)
- RRBP1 (ribosome binding protein 1)
- CCL1 (C-C motif chemokine ligand 1)
- CCL18 (C-C motif chemokine ligand 18)
- CCL20 (C-C motif chemokine ligand 20)
- CCL22 (C-C motif chemokine ligand 22)
- TAP1 (transporter 1, ATP binding cassette subfamily B member)
- TIMP1 (TIMP metallopeptidase inhibitor 1)
- TLR2 (toll like receptor 2)
- TLR4 (toll like receptor 4)
- VEGFA (vascular endothelial growth factor A)
- PEX3 (peroxisomal biogenesis factor 3)
- RHBDL1 (rhomboid like 1)
- TMC6 (transmembrane channel like 6)
- SEC14L2 (SEC14 like lipid binding 2)
- MIB1 (MIB E3 ubiquitin protein ligase 1)
- RBM45 (RNA binding motif protein 45)

Disease: Recurrent respiratory papillomatosis
UMLS: C1168198
